Organism: Mus musculus
Source: Alliance of Genome Resources disease annotations
Evidence codes: IEA electronic annotation

Associated genes (1):
- Ifngr1 (interferon gamma receptor 1): implicated via orthology, IEA based on IFNGR1 (Hsa)

Disease: immunodeficiency 27B
A primary immunodeficiency disease characterized by residual cellular responses to IFNG in vitro and recurrent, moderately severe infections with environmental mycobacteria or bacillus Calmette-Guerin that has material basis in heterozygous mutation in the IFNGR1 gene on chromosome 6q23.3.
Identifier: DOID:0111956
Synonyms: autosomal dominant mendelian susceptibility to mycobacterial diseases due to partial IFNgammaR1 deficiency; autosomal dominant mendelian susceptibility to mycobacterial diseases due to partial interferon gamma receptor 1 deficiency; autosomal dominant MSMD due to partial IFNgammaR1 deficiency; autosomal dominant MSMD due to partial interferon gamma receptor 1 deficiency; IFNGR1 deficiency, autosomal dominant; IMD27B
Parent terms: is a autosomal dominant disease; is a primary immunodeficiency disease
